# transcription, dna-templated

Organism: Homo sapiens
Source: Harmonizome dataset GO Biological Process Annotations 2015
Set type: biological process

The cellular synthesis of RNA on a template of DNA. (Gene Ontology, GO_0006351)

Genes (2300):
PPP1R1B, PHOX2B, SSX3, ZBTB11, SUPT16H, PRKN, ASF1B, DUX1, MYT1, ZHX2, ZBTB44, TARDBP, SOX4, MTERF1, PER2, EGR3, ZNF20, VPS72, ZNF430, ATOH7, DMAP1, ZNF285, NFE2L2, LSM10, ZNF174,
ZNF705A, YLPM1, HOXB2, ECD, HOXD11, MAPK12, YBX2, NHLH1, ARRB2, NUDT21, ZNF792, ZNF234, MSX2, BHLHA9, MKX, TFB1M, KEAP1, ZNF322, RNF4, KLF17, BCOR, ARID5A, ZNF319, ZNF236, IRF1,
PA2G4, IFI16, ZIM2, COPS5, ZNF490, TAF8, ZNF530, TAF9, CC2D1B, ZNF610, CDYL, LZTS1, MYNN, KMT5A, PITX3, TAF2, ZFP69B, CCDC59, HEY2, HES4, CASP8AP2, KLF3, GTF2E2, ZNF845, ZFAT,
TAF6, ZNF335, NOC2L, ZNF473, EGR1, RNASEK, SERTAD1, PRDM10, CREB1, EWSR1, RGS12, UBC, TAF4B, ZNF787, ZNF426, ZNF215, CHD5, TRPS1, HELZ2, SMARCD3, ZNF846, ZNF354C, FOXB2, KDM4A, SERPINE1,
ELOA, TAF10, ZBTB10, HIVEP3, ASCC1, ZSCAN5B, LIF, ZNF524, ELL3, TFE3, OLIG1, ZNF546, ASCC3, PBX1, HDGF, DEK, CAMTA1, TCF7L2, HOXB4, CNBP, TMEM18, ZNF669, ZNF484, FOXB1, ZNF143,
TBP, ZNF341, ARID4A, PRDM6, EYA2, TAF9B, KDM5C, COMMD5, SNRPG, ZNF574, HIPK3, MAFA, TADA1, PRDM4, NFX1, ITGB1BP1, NPM3, TP53, BMAL2, ZSCAN18, ZBTB47, DMRT3, RCOR1, ARGLU1, UBB,
CARF, ATOH8, MYPOP, ZNF789, TFDP3, SCMH1, LMX1A, ATRX, ZNF587, ETV4, BRD9, OSR1, EGR4, ZBTB48, MYBL2, FOXA1, PHF2, CPSF1, NCOA5, CBFA2T3, KANK2, MECOM, ZNF576, CLOCK, ZNF318,
CREB3L3, ZNF468, ZNF200, ZNF496, SCML4, NCOA7, CIC, HDAC3, FUBP3, CHCHD3, ZNF286B, GFI1, TBX21, PAXBP1, CCNL2, ZNF77, POLR3D, RNF14, PTH, ZNF784, ANP32A, ZSCAN16, PURB, ZFHX3, ZNF726,
ZNF526, ZNF565, ZNF521, ZBTB25, ZNF197, HDAC9, HIVEP1, ZBTB8B, KLF11, ATF1, PARP1, POLR2K, FOXO1, ZNF550, ZNF114, GFI1B, YEATS4, TAF1B, HOXB6, ZBTB7B, ZNF311, SOX12, ZBTB43, MED21, ZNF23,
NELFCD, TFAP2A, ZNF382, CNOT10, MEIS1, UBE2D3, SLC2A4RG, CREBRF, SP100, HOXC4, ZC3H8, FOXH1, CDC73, MTF1, ZNF512B, BPTF, HOXC9, TFEB, HIC1, ZNF689, SKI, ETV1, NR4A2, ZNF616, MED22,
HIRA, NKX2-8, DAXX, PIAS3, MNT, NFE2, FOXF1, ZNF518A, BRDT, POU4F2, HOXA1, BHLHE23, SPATA24, EAF1, ZNF112, ZNF213, ZNF324B, EDF1, ZNF276, ELK4, SOX5, ZNF398, ETV6, ZNF223, EEF1A1,
FOXO3, PROX1, POLR1F, SIN3B, KDM4E, PPRC1, FOXD4L5, ATXN1L, ETS1, DPPA4, LHX1, BIRC2, CDCA7L, L3MBTL4, ZNF367, ZNF677, AGO2, DEDD, TXLNG, HELLS, COMMD4, ZNF721, GATA4, KDM2B, ZNF517,
ZNF836, TFAP2D, ZNF597, NKX3-1, SOX3, FOXQ1, BARX1, SOX17, SATB1, ID1, ZBTB8A, LHX4, KLF12, EPAS1, ZNF667, ZNF711, ACTL6B, ATF7IP2, MBD2, USF2, HOXB13, HELT, HHEX, ASXL2, ZNF567,
TRIP4, HMX1, ZNF157, SAP30L, ZSCAN25, KLF2, ZNF547, IRF5, ZNF251, ZNF732, DNTTIP2, ZNF676, NFE2L3, EPC1, POLRMT, DTX1, PQBP1, FRYL, NCOR2, PER1, PABPN1, HOXB1, LCOR, DIDO1, NRIP2,
PHF11, TRIM27, TFEC, SSRP1, RB1CC1, KLF7, TBX18, FIZ1, SETD7, ZBTB6, ZNF219, ZIC3, TDG, MBD1, FOXD4, MITF, BIRC5, MAFK, ZNF48, POLR2D, ZNF813, ZNF268, ZIC1, SRCAP, ETV5,
TBL1Y, BNC2, GTF2IRD2B, TCF21, POU3F2, DDX1, ZNF879, SMAD9, MIER3, ZNF180, NAA15, DENND4A, CXXC1, BANP, COPS2, C5AR1, SKOR2, CENPU, ZFP62, PARP15, ATN1, HNRNPDL, TCOF1, HOXB5, ZNF510,
ZNF549, TSHZ1, HIVEP2, CNOT7, EYA4, MED20, MRGBP, TBX6, RIPPLY1, RBBP7, PAPOLA, TFPT, SARNP, ZBTB2, FGFR1, FOXI1, LMO4, DEAF1, FOXP2, ZFX, CTDP1, ZBTB12, ZNF470, HDAC10, ARX,
PNRC2, DMRT1, ZNF417, TFAP2E, ATXN3L, ZNF442, HOXB7, ZNF665, ZNF99, CAND2, POLR1A, TSC22D1, CALCOCO1, ZNF638, POU5F2, RPAP1, RPRD1B, ATXN1, TBXT, NRIP1, ZNF600, ATXN3, ZNF699, ZNF397, ZNF81,
SRSF2, BAZ2A, SS18, MNAT1, SATB2, ZNF551, MLXIPL, IRF2BP1, ZNF316, ZNF329, NFAT5, NPAT, ABLIM2, SOX9, TAF4, ZNF746, TRIM33, ZNF266, ZNF337, TCF15, GATA2, L3MBTL2, ZBTB22, ZNF479, VEZF1,
SOX8, ZNF287, ZNF281, NANOG, SUPT5H, KHDRBS3, PBX3, MAPK14, MYOD1, GPBP1L1, IRF8, ZFP1, ZBTB32, GZF1, RBM39, RNMT, MAPK11, KDM3A, SIX5, DCAF1, GRHL1, ZNF680, ZMIZ1, ZNF662, TSC22D4,
ATOH1, PBRM1, SCRT1, PAX3, SMAD3, RFX1, TCF20, CRY1, ELF3, USP16, MEN1, CTCFL, PRMT5, HMBOX1, NELFE, ZNF37A, SP4, ZNF483, ZNF35, SP8, ADIRF, ZNF84, PHTF1, ZNF592, MAK,
HDAC7, TRNP1, TSHZ3, KHDRBS2, NEUROD1, CDX4, TBL1XR1, ZNF154, PIAS1, ATF5, SF1, ASCL4, ZNF512, KLF8, BATF3, SRSF6, IKBKG, TCF19, TSPYL2, SCRT2, ZNF625, FOXD4L1, PRDM12, COMMD9, GLIS2,
PELP1, LITAF, ZNF226, POLR3A, BCL9L, IRF4, CPSF2, MSC, RHOXF1, DDX21, SOX7, MED16, POU6F1, ZNF808, ZNF621, USP22, MTPAP, COMMD6, ZNF205, SP1, PNN, FAM120B, SERTAD3, ZNF701, PRR13,
ASCL1, LEO1, DNMT1, ZNF222, CIART, ZNF536, SRSF4, ZNF280C, POLR1H, NKX3-2, SRA1, SNRPB, SNAPC1, ZNF581, TBPL1, ZNF277, SOX13, ZBTB9, ZSCAN22, KAT7, MAPK3, FOXI2, LRPPRC, ZNF776, EEF1D,
ZNF132, FOXI3, HEXIM2, NELFA, CNOT3, ZNF630, AJUBA, HOXC13, THOC1, ZNF155, CEBPG, POLR1G, IRX3, ZNF142, SAFB, EMSY, PLAG1, ARHGAP22, ZBTB41, ZBED6, TP53INP1, ZNF75A, ZNF620, ZNF26, PRKAA1,
NKX2-2, FIGLA, CUX2, NUP62, LMX1B, MYOG, ZBTB18, ZNF345, LIN52, COMMD1, CSTF3, ARID1A, SIRT1, ZNF202, ZNF502, EIF2AK2, SUPT3H, KDM3B, RASL11A, TFCP2L1, ZNF250, ZNF883, CC2D1A, NRL, PAX6,
NIFK, UBE2L3, GCM1, CNOT6L, ZBTB1, RNF2, MRPL12, FOXJ2, RIPPLY3, CASZ1, KCTD1, TP63, PIR, ZFP82, DLX5, ZNF93, PNRC1, PAX8, TP53BP1, RTRAF, SSBP3, TCF7, MAP3K9, ZFPM1, CDCA7,
CTBP2, PRDM1, TCEA3, GTF3C2, ID4, BZW1, ZBTB16, GTF2IRD1, ZNF619, MRTFB, SGF29, ZNF436, SEC14L2, IKZF2, PRKCB, MED9, MYT1L, POU2F1, ZNF518B, ZEB2, FOXD2, ZNF556, CEBPA, RNGTT, ZNF584,
MZF1, MAFF, HOXC5, ZNF555, ZBTB33, NKX6-3, FOXN2, BTF3, ZNF491, ZNF441, POU5F1, HOXA6, CRTC1, PHF12, MCRS1, EDRF1, CSTF2, DDX54, PHF5A, EZH2, POLR3K, HIPK1, FOXF2, TENM1, LMCD1,
ZSCAN21, BRWD1, ZBTB49, TFDP1, DR1, PBX2, RREB1, ZNF260, CHD9, KLF15, LBH, CHEK2, TAF3, HMX3, HIF1AN, ZNF785, TCF7L1, ZNF283, WASL, TBX10, NOBOX, ZNF10, FOXJ3, CEBPE, ERN2,
SUPT6H, GTF2H1, AGO1, FOSL1, ZNF440, HMX2, HOXD9, SS18L1, ZNF212, HCFC1, HNRNPK, OVOL1, LPIN2, GTF2H4, HES1, BMPR1A, COMMD7, ZNF408, PKN1, ZBTB26, ZNF697, CREBZF, CIRSR, ZNF343, EP300,
PAXIP1, KDM7A, MED18, RPS27A, CREB3, CREB3L1, KMT2D, HOXD3, CREBL2, SIM2, DRGX, TCP10L, ZNF781, E2F7, SND1, PIAS2, TXK, IWS1, ZNF562, ZNF124, BHLHA15, ZNF540, ASCC2, KLF6, GABPA,
STAT5A, FOXR2, GLI2, ZNF684, ARID1B, DRG1, PHOX2A, PLAGL2, RBL2, NCOA2, SALL4, PADI4, NFKB1, SAP25, SOX2, POLR2F, ZNF583, CREB3L2, TRIM24, MAD2L2, ZNF707, SKIC8, PRAME, ACTR5, EID3,
MNX1, TCEAL8, BATF, ZGPAT, LRIF1, ZNF793, ICE1, ALX3, HBP1, ZNF713, DMBX1, TCF25, ELOF1, ZNF350, ZNF300, FOXE3, RBBP4, NFYB, RNF111, EREG, VSX2, DMRTB1, ADNP, MPHOSPH8, NSD1,
CRTC2, CNOT11, ZNF765, SIM1, ZNF326, ZNF639, RO60, ZBTB21, MSX1, DDI2, CHURC1, ZFP41, ING5, ZNF444, PHF21A, SAP30, TADA2B, RLIM, LOXL2, GLI1, BTG2, ZNF347, TLE2, ZNF683, ZNF821,
ZNF827, XRCC5, GTF2H3, TMF1, POLR1B, CBFB, ZNF668, DNTTIP1, HOXA9, VAX1, NACA, MXI1, ZNF541, MAGEA1, ING2, GLIS1, EGR2, GMEB2, ZNF675, NR3C1, IRF7, BAZ2B, ZNF331, TAF1A, ZIK1,
RELB, CPSF3, TRAPPC2, ZXDB, BATF2, KDM4D, WAC, PCGF6, HNF1A, BNC1, ZFP28, RBPMS, SKIL, ZNF652, MRTFA, ZKSCAN1, PDPK1, TFB2M, CRCP, THRB, ABT1, GTF2IRD2, ASXL1, MYB, MEF2A,
VGLL3, CTNND1, ZNF865, MCTS1, ZNF649, WTIP, TRRAP, DVL2, ZNF486, ZSCAN29, BBX, ZGLP1, MAFG, ZNF83, KAT6B, ZNF12, UBP1, PDX1, CBX2, HSF2BP, ZNF461, SCAF1, NFRKB, MLX, ZNF654,
ONECUT1, ZNF506, DUX4L4, TBR1, RFX8, BCL11B, POU5F1B, GABPB1, SERTAD2, TAF12, WWC1, FERD3L, COMMD8, TFDP2, CEBPD, HMGN5, SNAI2, TFAP4, CHD3, ZCCHC12, ZNF644, MECP2, ERF, E2F5, FOXC2,
NFATC4, HLTF, CDK8, CAVIN1, PAX2, HOXC12, BHLHE22, ZNF519, RLF, SUDS3, CEBPB, ZBTB3, RRAGC, ZBTB7A, YAF2, VAX2, PRDM5, ZSCAN2, ZNF74, NPAS1, ZNF138, CHD8, ZNF136, RBBP5, GTF2F1,
ZNF674, ATF4, SMARCA4, ZFP14, ZNF33B, CDC40, TWIST2, ZSCAN30, BAZ1A, ZNF737, ZNF514, POLR2I, RCBTB1, ZNF766, ETV2, OLIG3, MBD3L4, ZXDC, DAPK3, NCBP2, RPS3, ZNF217, AEBP2, GRHL3, CHD7,
JMJD1C, TERF2IP, NOCT, ZNF511, TP53INP2, PPP1R8, ZNF679, HSPA8, ARRB1, TAF1C, FHL2, HIP1, MDFIC, TBX2, ZKSCAN4, FOXC1, PPP1R13L, ZNF235, EZH1, PER3, FOXD4L6, CHD2, SUV39H1, ZZZ3, GTF3C6,
MYOCD, EBF3, SETD3, SP5, E2F4, ZNF599, DMTF1, ZNF891, ATXN7, GCFC2, COMMD10, EYA1, ZNF432, ZXDA, ZNF410, NKX2-6, ZBTB45, USP21, ZMYM2, MEIS2, LBX2, HOXB8, ZNF607, DCANP1, ZNF396,
ARHGAP35, CGGBP1, HDAC4, TCEAL1, SPIB, KAT2A, GATA1, PCGF3, ZNF416, ZNF469, COMMD2, ZNF493, MAF1, TGS1, BCORL1, TBX19, MYEF2, RCOR3, DDIT3, KLF1, RERE, HMGA1, IGHMBP2, ETS2, NSD3,
ZNF280B, ZFP64, SETD1A, ZNF628, BARHL1, ZNF705D, SNAPC4, ZNF823, ZNF664, TIMELESS, ZNF76, ZNF528, ZNF354A, EFCAB6, ELK1, HDAC11, ZNF548, POU2AF1, SAP130, KHSRP, MAP3K7, PERM1, ABRA, ZNF227, BMAL1,
FOXK2, JUND, SNRPF, ZBTB40, LYL1, ZKSCAN2, HAND2, NKX6-1, ZNF384, TFCP2, BCLAF1, ZNF786, ZSCAN9, SETSIP, ZFPM2, ZSCAN10, ZNF777, SP3, MSL3, CCNT1, HDAC1, PRDM16, MNDA, HDAC6, SCYL1,
HSF2, ZNF256, TOX2, CTBP1, ZNF513, IKZF1, CBX7, ZNF22, KLF5, ELOC, BRMS1L, VGLL1, KDM2A, SOX18, AEBP1, SRSF3, ZNF596, GABPB2, ZKSCAN3, ZNF98, ZNF33A, TXNIP, ZNF593, FOXR1, FHIT,
SNAPC2, TRIM29, ZNF681, CHTOP, SP2, BAZ1B, ZNF79, TAF11, C1QBP, SOX15, ZNF257, ZNF211, ZNF614, HEYL, EED, SMAD5, RIOX2, EBF1, ELF5, ATF7IP, ELL2, SMAD4, RFC1, UTF1, CREB5,
CCNL1, RCOR2, LEF1, CBX3, KDM8, ZNF646, KDM4C, ZNF433, RUVBL2, CHD4, MYCBP2, ZNF688, CCNC, ZNF569, ZNF91, SALL3, CNOT9, GTF2A1L, POU4F1, ZNF230, ZNF543, COL4A2, UBTF, FLII, NHLH2,
IKZF4, RAX, GATAD2A, KLF13, DMRTA1, FSTL3, ELK3, MCIDAS, POLR2B, BTK, CCNK, PKNOX1, MED12L, ESR1, ZNF534, RUNX3, RIOX1, HNRNPD, IL16, ATF3, FLI1, PARP14, ZNF133, TCFL5, ZSCAN20,
ZKSCAN5, ZNF292, ZFHX2, SRSF7, CHMP1A, ALX4, ZNF439, GSX2, KLF9, POU3F4, ING3, POLR3B, HOXD12, HES7, ZBTB46, L3MBTL3, VPS36, MAFB, BRD3, ZNF729, SNAPC5, ZNF420, TLE4, CTR9, NCOA3,
ZNF829, ZNF735, ETV3L, PHB2, ZNF750, IKZF5, C1D, VGLL4, APBB1, ZNF471, ZNF30, ZNF764, ALKBH4, ZNF280D, MLLT10, PHF10, RUNX1T1, SAP18, DPPA2, ZNF286A, MED4, SPI1, ZNF624, PREB, ZNF560,
ZBTB20, ZNF627, DEPDC1, HDAC5, ERCC6, ZNF708, TRERF1, AFF4, MXD3, FOXS1, OVOL3, IKZF3, FOXA2, ARID2, SOX6, MAP2K6, MIXL1, TCEAL7, LHX3, TCERG1, INO80C, PRDM9, SP7, MLLT1, L3MBTL1,
NUPR1, ZNF273, PHTF2, ZNF438, ELP6, TAL1, IRF9, PITX1, ZNF660, CDK7, KDM5A, HOXB3, ZNF580, VPS25, SCML2, KMT2B, STAT4, TAF5, ZNF423, ZNF7, ZNF527, ZNF253, RUVBL1, LSM11, ERN1,
ASXL3, NPAS3, RING1, LCORL, KAT2B, ZNF740, HEXIM1, ZNF232, SMAD6, MBD3, CITED2, MYBBP1A, LRRFIP1, BRF2, POLR2J, HES6, ZNF181, SLIRP, HOXD4, MEAF6, TFAP2C, ZNF875, ZNF425, TLE3, ZNF727,
KHDRBS1, NKRF, IRF6, ASCL2, ZNF770, SOX1, ZNF415, ZNF175, POLR1D, TCF12, MTA1, ZNF304, BCL11A, ZNF446, IFT57, EHF, SOX10, PTTG1, ELOA3DP, CARM1, JUN, SOX11, SNAI3, ZNF816, ZNF24,
ZNF559, GCM2, FEZF1, TADA3, ZNF544, ZNF208, CRX, UTP4, HNF1B, SPEN, STAT5B, ZNF135, HDAC8, SCX, DBP, E2F1, ASF1A, ZNF214, ZNF682, PAX1, PROX2, POLR3C, CUX1, ZFY, ZNF710,
TAF1D, IRX5, KDM1A, ALYREF, GMEB1, AHR, OTP, ZNF195, CPSF7, NCBP1, BCL3, ZNF791, ZNF687, PBX4, SMARCD2, PPARD, ZNF585B, NR2F2, USF1, KANK1, ZNF267, CBX8, OVOL2, BHLHE40, CNOT6,
TRIP6, MED11, ZNF100, GTF2E1, MSGN1, GTF3C5, ZBTB39, MMS19, IL33, GPBP1, POU3F3, FOXL1, TCF24, TBX15, YBX1, BRD8, NFE4, JADE1, NFATC1, SRSF1, SMYD1, TLE1, CLP1, HABP4, ZNF28,
HEY1, DUXA, ZNF462, URI1, POU1F1, TFAP2B, PML, RFX6, POLR3H, HSF5, HSF1, ZNF516, ZNF529, DDN, ZNF705G, NPAS2, TFAM, ZNF573, ZNF431, DPF2, HOXD13, ERBB2, CHD6, STAT6, MTERF4,
MEOX2, HOXC6, DEDD2, ARID5B, SRF, ZKSCAN8, TWIST1, ZSCAN4, ARID3A, ZBTB24, NEUROG1, ZNF189, STAT2, ZNF32, ZNF586, SRSF11, NEUROD4, ZNF101, PHB1, SREBF2, NAB2, NOL11, ZNF696, GTF2F2, ZNF254,
ZNF480, ZNF774, ZFP2, SNRPD3, TP73, ZNF75D, SFMBT1, ZFP42, CRY2, RBM15B, PRMT6, SPIN1, MAMLD1, KAT6A, EAF2, GTF3A, ZNF862, LIMD1, LTF, ZNF837, ZFP57, MAPK13, PPARGC1B, FOXO4, CNOT8,
ZSCAN1, NKX2-3, ZNF275, NPAS4, SUPT4H1, ST18, ZNF575, ZNF284, WT1, ZNF41, ARGFX, ZNF69, PHF6, CSTF1, FOXA3, ETV3, ZNF780B, PLAGL1, ZBTB17, MAMSTR, ZNF460, PURA, ZNF296, ZNF716, UBA52,
ATXN7L3, SETD1B, THRSP, TCEAL3, TEFM, ZNF19, ZNF233, ZNF594, DRAP1, ZFP69, ZNF503, ZNF492, SIRT7, PRDM14, FASLG, USP9X, RPAP2, POLR2C, ZNF615, HOXA10, HMGA2, TRIP11, NOTO, NFKB2, FOXE1,
TAF1L, PHF19, SSX1, CCNH, ASH2L, ARID4B, NAB1, VSX1, ELF1, ZSCAN31, PTF1A, NFATC2, GTF2I, PPP5C, RFX2, HINT1, GTF2B, CSRNP1, LHX6, HOXD10, ZNF577, BRD4, ARNT2, KMT5B, TRAF7,
ONECUT2, ESX1, ZNF394, SOX21, ZNF554, UIMC1, GTF3C3, ZNF407, ZNF18, KAT8, ZNF160, IRAK1BP1, BDP1, SLC30A9, HOXA7, TBX20, PAX5, ZNF800, ZNF8, DPF1, BACH1, KAT5, SMAD7, ERG, CEBPZ,
IRF2BP2, ATAD2, DACH2, HR, ZNF768, KMT2C, ZNF333, SOHLH1, CDC5L, SBNO2, GATA6, DNAJC2, RNPS1, RFX3, SCML1, CAVIN4, TTLL5, NCOA4, SMARCA2, ZNF71, UHRF1, SIX4, NONO, TGIF1, PTPN14,
ZNF221, ZNF878, YY1, SALL1, IRF2, NRF1, NCOR1, ZNF224, FOXD1, BCAS3, ZNF799, ZNF703, UCHL5, ZNF165, TLX2, SREBF1, ZNF282, AHRR, EID1, ZNF404, LIN9, ZNF578, SUZ12, MAX, PHRF1,
DDX17, KMT5C, CRTC3, TBX4, KMT2A, ZNF248, CIITA, NCOA1, FOXD4L3, CHD1, TAF13, FAM170A, PTMA, NKX2-1, FOXN1, NR2E3, MLLT3, CCNT2, NEUROD2, HES3, FOXD4L4, ZBTB37, ZNF280A, PTOV1, EID2,
POLR3F, EYA3, NEDD4L, RFX4, ISX, ZNF772, ZNF358, TRIP13, FOXM1, LMO3, ZNF844, SP9, KMT2E, CDKN2B, XBP1, ENO1, ZNF585A, ZNF761, SCAI, AR, ZFP90, MYBL1, ZNF302, PKN2, MED1,
TRIB3, MEF2D, ZNF568, ZNF629, MBD3L1, RBPJL, YY2, PHF20, FOXL2, HES2, EID2B, MESP1, ZBTB42, GTF2A2, NFIA, SRSF9, FOXP4, EOMES, SIN3A, PTGER3, ZNF317, ASCL3, TET1, CBX4, PATZ1,
JMJD6, GATA3, MYF6, FEV, OLIG2, ZNF419, ZMYND15, SMAD2, CSNK2A2, CCDC85B, AKIRIN2, MED13L, POLR3G, CHAF1B, ZNF736, PAWR, ZNF70, ZNF552, ZNF641, ZNF658, ZNF653, MTERF2, RB1, HSF4, KLF4,
RFXANK, ZNF618, ZNF443, ZIC2, RAX2, RUNX1, SMYD2, ZSCAN5A, POU6F2, ZNF730, BARX2, TCF3, ZNF334, ZNF148, SMARCC1, ZNF780A, ZFP37, RYBP, TBX3, PRDM15, ARNT, POU2F2, SIRT2, INO80D, ZNF718,
PWP1, ZNF184, MLF1, EPC2, ZNF263, NFKBIZ, HOXD8, UNCX, ZNF497, TEF, ERBB4, ZNF449, PCGF5, FOS, ELOB, FOXJ1, ZNF85, ABLIM3, ZNF488, ZNF500, POLR2H, HOXA4, ILF2, GTF2A1, EBF4,
ZNF107, CSRNP3, ZNF362, POU2F3, TAF5L, PSPC1, ARID3C, SP6, TCEAL2, INO80E, CTNND2, ZNF140, MED19, THAP11, MIER1, CREB3L4, ZIM3, NFIL3, POLR1E, ZNF579, TXN, ZNF354B, BRD7, ACTR8, HOXA11,
NKX2-5, ZNF672, SRSF5, MYRF, CDX2, LMO2, ZNF141, ZFP92, ZNF80, WWTR1, ZNF264, NFIB, U2AF2, DPF3, SRY, ZNF835, BAHD1, STAT1, BRPF1, HES5, ZNF648, TGIF2LX, MORF4L2, ZBTB35, HESX1,
ZNF383, MESP2, PAX4, INO80B, DHX38, FOXP1, SNF8, BARHL2, BCL6, TWNK, ZNF790, ZNF771, FOXN4, GATAD2B, ZBTB5, POLR2E, LPIN1, E4F1, CIDEA, POU3F1, LHX8, BSX, SUB1, COPRS, MAGOH,
TCEANC, ZNF611, PEG3, ZNF532, NFIX, ETV7, RRP8, ELOA2, CREM, FOXG1, NSD2, ZEB1, DMRTC2, ID3, KDM4B, MYCBP, ZNF14, MACC1, AFF3, SOX14, ZNF626, ATF7, ATF6, HAND1, ZNF274,
SPZ1, RBMX, ZMYND11, VOPP1, CSNK2A1, HIC2, MXD1, PRDM2, ZNF775, ID2, ATF6B, CCAR1, ARID3B, RBL1, ZNF57, RRN3, ZNF606, ZSCAN23, NFATC3, CIPC, ZNF134, VIPAS39, PUF60, POLR2L, CDK9,
SCAND1, PCGF1, MBTD1, ZNF2, CTNNB1, ZBTB14, TAF7, NFKBIB, SAMD4B, POLR2A, HOXC8, MIER2, HIF1A, CNOT2, SNAPC3, INSM2, KLHL31, ZNF121, DVL1, POLR3GL, E2F8, ZNF670, SPDEF, ZNF16, SAP30BP,
SSX7, PCF11, ZNF395, MED29, TRIM22, SLBP, JARID2, XAB2, TRIM37, REST, KLF10, PRDM13, EBF2, ZNF773, GBX1, ZNF655, ELF2, NFYA, TCEAL4, ZNF571, FLNA, FOXP3, KDM1B, LDB1, ZNF582,
KDM5B, SUV39H2, CIDEC, DHX36, DPY30, NEUROG2, RBM8A, PAF1, RNF10, JDP2, ZBTB38, ZNF692, UPF3B, HDAC2, ZNF778, SKOR1, MLXIP, GRHL2, HOXA13, PRDM8, ZNF117, MAPK1, TTF1, SUPT7L, YY1AP1,
SLTM, MIDEAS, PPM1A, PITX2, TOPORS, SRRM1, ZNF812P, ESF1, TCEA1, RFX5, ZNF454, SRRT, ZNF17, ZNF507, SRFBP1, IRF3, NKAP, ZNF782, IVNS1ABP, CTCF, CAMTA2, HTATSF1, ZKSCAN7, ZNF34, SIX1,
DDX3X, ZNF414, NACC1, ELOA3BP, BUD23, MYSM1, UXT, BRMS1, MAF, ZNF445, ZNF572, HMG20B, ZNF563, WDR5, ZNF225, MXD4, FOXK1, ZNF570, ASH1L, LHX2, PRKAA2, HLF, TCEANC2, SLC25A33, ZNF558,
PCGF2, HINFP, NFYC, MYC, ZNF90, ZNF714, ZNF25, BMPR2, FUBP1, HLX, KLF16, SOX30, ZNF92, ZNF418, ZNF841, ZNF485, SMARCB1, SAFB2, SMARCC2, BACH2, ZNF623, ZNF566, MEF2C, ZHX1, MBD3L3,
ZNF429, ZHX3, GATA5, FEZF2, FOSB, THAP7, ATMIN, ZNF366, ATF2, PSIP1, HOPX, SALL2, ZSCAN32, JUNB, ZBTB4, MED28, ICE2, HOXA3, COMMD3, SPIC, SSX5, ALX1, HOXC11, PHF1, ZNF763,
DPRX, MTERF3, VGLL2, HMG20A, CCND1, ATP1B4, ERCC3, ZNF805, AKNA, CITED1, ZBTB34, MGA, ZNF709, HACE1, ZNF385A, TBL1X, MYF5, GSX1, HOXB9, PAX9, LHX5, ZNF44, SFPQ, CBX6, TAF1,
ELP5, BRD2, THRA, POLR1C, RELA, BRF1, TNIP2, ONECUT3, SMAD1, MOV10, ZNF451, TOX3, NLK, PAX7, ZNF391, ANG, FOXD3, SIX3, INSM1, ACTL6A, ZMIZ2, SETDB1, PRMT7, LIN54, NACC2,
ZNF860, NEUROG3, FOXN3, ZNF561, ACAD8, ADNP2, HDGFL2, HNRNPUL1, PCBD1, ZNF671, PPP1R10, HOXA5, PSMC5, GTF3C1, GLIS3, GTF3C4, XRCC6, HOXD1, TCEAL5, YBX3, ELL, SFSWAP, TAL2, UBE2D1, ZNF324,
ZFP3, ZNF613, ZNF43, NDN, ZNF182, ZFHX4, SMARCA1, ELF4, CSRNP2, POLR2G, HOXC10, ZNF501, SMURF2, PHF8, ZNF239, ZNF700, APEX1, KCNIP3, DYNLL1, ZNF320, ZNF850, CNOT1, TBX22, ILF3, LPXN,
FOSL2, TBX1, ZNF169, GBX2, GLI3, TADA2A, SNRPE, HOMEZ, ITGB3BP, JAZF1, ZNF229, ZNF749, ZNF564, ZFP30, REL, SP110, THAP1, ZNF3, STAT3, NFIC, E2F6, LBX1, CITED4, HIF3A, HOXA2,
TSHZ2, ZSCAN26, DDX5, NFXL1, NELFB, TGIF2LY, MEOX1, DMRT2, ERCC2, TLE5, NEUROD6, ZNF605, BHLHE41, PHF3, NFE2L1, TGFB1I1, NMI, ZNF467, ZNF557, AIRE, SPOCD1, SHOX, MORF4L1, PIAS4, HIPK2

Link: http://amigo.geneontology.org/amigo/term/GO:0006351
